IKKalpha
Homo sapiens, KEA3, NetworKIN library

Content: substrates predicted by NetworKIN

Predicted substrates (97):
AATF ACTB AKT1 AKT2 AKT3 AURKA BCL10 BCL3 BIRC2 CARD11 CASP8 CCND1 CDC37 CHEK1 CHUK CREBBP CTNNB1 CYLD EIF2AK2 ELP1 EP300 ERC1 ESR1 EXT1 FADD
FANCA FLNA FOXO3 GLI2 GRB10 HDAC3 HSP90AA1 HSPB1 IFNB1 IKBKB IKBKG IL1A IRAK1 IRF3 IRS1 IRS2 JUN LTBR MALT1 MAP3K1 MAP3K11 MAP3K7 MAP3K8 MAVS MTDH
NCOA3 NCOR1 NCOR2 NFKB2 NFKBIA NFKBIB NFKBIE NGFR NOTCH1 PAN2 PDLIM7 PEBP1 PIAS1 PRKCA PRKCE PRKCI PRKCQ PRKCZ PRKDC PTGS2 RAB5B REL RELA RELB RIPK1
RIPK2 SART3 SFN SMAD2 SQSTM1 SRC STAT1 TAB1 TAB2 TAB3 TANK TICAM1 TNFAIP3 TNFRSF10A TNFRSF1A TP53 TP73 TPX2 TRAF2 TUSC3 UBE2E3 USP11
